abnormal osteoclast differentiation
Mus musculus, Mouse Genome Informatics, Mammalian Phenotype annotations of single-gene genotypes

atypical production of or inability to produce the specialized phagocytic cells associated with the absorption and removal of the mineralized matrix of bone tissue

Identifier: MP:0008396
Synonyms: abnormal osteoclast formation; abnormal osteophage formation
Parent terms: is a abnormal skeleton development; is a abnormal osteoclast morphology; is a abnormal cell differentiation

Genes whose perturbation gives this phenotype (86):
- Adam8 (a disintegrin and metallopeptidase domain 8): Adam8<tm1.1Rood>/Adam8<tm1.1Rood> PMID:20683884
- Adrb2 (adrenergic receptor, beta 2): Adrb2<tm1Bkk>/Adrb2<tm1Bkk> PMID:15724149; Adrb2<tm1Bkk>/Adrb2<+> PMID:15724149
- Ank (progressive ankylosis): Ank<tm1.1Ejr>/Ank<tm1.1Ejr> PMID:19257826; Ank<tm1.1Ejr>/Ank<+> PMID:19257826
- Atp2a2 (ATPase, Ca++ transporting, cardiac muscle, slow twitch 2): Atp2a2<tm1Ges>/Atp2a2<+> PMID:23395171
- Atp6v0d2 (ATPase, H+ transporting, lysosomal V0 subunit D2): Atp6v0d2<tm1Ywc>/Atp6v0d2<tm1Ywc> PMID:17128270
- Atp6v1h (ATPase, H+ transporting, lysosomal V1 subunit H): Atp6v1h<em1Xhd>/Atp6v1h<+> PMID:27924156
- Bbln (bublin coiled coil protein): Bbln<tm1(KOMP)Wtsi>/Bbln<tm1(KOMP)Wtsi> PMID:32569872; Bbln<tm1(KOMP)Wtsi>/Bbln<+> PMID:32569872
- Camk4 (calcium/calmodulin-dependent protein kinase IV): Camk4<tm1Tch>/Camk4<tm1Tch> PMID:17128269
- Ccn3 (cellular communication network factor 3): Ccn3<tm1.1Ecan>/Ccn3<tm1.1Ecan> PMID:19934377
- Ccr2 (C-C motif chemokine receptor 2): Ccr2<tm1Ifc>/Ccr2<tm1Ifc> PMID:19330010
- Cd40lg (CD40 ligand): Cd40lg<tm1Flv>/Cd40lg<tm1Flv> PMID:17360404
- Cd44 (CD44 antigen): Cd44<tm1Hbg>/Cd44<tm1Hbg> PMID:15619667
- Cd47 (CD47 antigen (Rh-related antigen, integrin-associated signal transducer)): Cd47<tm1Fpl>/Cd47<tm1Fpl> PMID:19276363
- Cebpb (CCAAT/enhancer binding protein beta): Cebpb<tm1Pfj>/Cebpb<tm1Pfj> PMID:19440205; Cebpb<tm1.1Acle>/Cebpb<tm1.1Acle> PMID:19440205
- Cldn18 (claudin 18): Cldn18<tm1Lex>/Cldn18<tm1Lex> PMID:23299504
- Clec2d (C-type lectin domain family 2, member d): Clec2d<tm1.1Mgil>/Clec2d<tm1.1Mgil> PMID:18782774
- Cnot3 (CCR4-NOT transcription complex, subunit 3): Cnot3<tm1.1Tya>/Cnot3<+> PMID:24550297
- Csf1 (colony stimulating factor 1 (macrophage)): Csf1<op>/Csf1<op> PMID:8045348; Csf1<op>/Csf1<op> PMID:9002639
- Csf1r (colony stimulating factor 1 receptor): Csf1r<tm1Ers>/Csf1r<tm1Ers> PMID:11756160
- Dcstamp (dendrocyte expressed seven transmembrane protein): Dcstamp<tm1Suda>/Dcstamp<tm1Suda> PMID:16061724
- Dkk2 (dickkopf WNT signaling pathway inhibitor 2): Dkk2<tm1Dwu>/Dkk2<tm1Dwu> PMID:16056226
- Esrra (estrogen related receptor, alpha): Esrra<tm1Vgi>/Esrra<tm1Vgi> PMID:20519122
- Fblim1 (filamin binding LIM protein 1): Fblim1<tm1.1Chen>/Fblim1<tm1.1Chen> PMID:22556421
- Fos (Fos proto-oncogene, AP-1 transcription factor subunit): Fos<tm5.1Wag>/Fos<tm5.1Wag> PMID:21119595; Fos<tm6.1Wag>/Fos<tm6.1Wag> PMID:21119595
- Fosl2 (fos-like antigen 2): Fosl2<tm2.1Wag>/Fosl2<tm2.1Wag> PMID:18548006
- Gab2 (growth factor receptor bound protein 2-associated protein 2): Gab2<tm1Pngr>/Gab2<tm1Pngr> PMID:15750601
- Gpc3 (glypican 3): Gpc3<tm1Snd>/Y PMID:15936336
- Gpr55 (G protein-coupled receptor 55): Gpr55<tm1.1Mijr>/Gpr55<tm1.1Mijr> PMID:19805329
- Gpr68 (G protein-coupled receptor 68): Gpr68<tm1.1Yaxu>/Gpr68<tm1.1Yaxu> PMID:19479052; Gpr68<tm1Yaxu>/Gpr68<tm1Yaxu> PMID:19479052
- Gsn (gelsolin): Gsn<tm1Djk>/Gsn<tm1Djk> PMID:10684249
- Gulo (gulonolactone (L-) oxidase): Gulo<sfx>/Gulo<sfx> PMID:11062347
- Gulp1 (GULP, engulfment adaptor PTB domain containing 1): Gulp1<tm1.2Kimj>/Gulp1<tm1.2Kimj> PMID:36870066
- Hcst (hematopoietic cell signal transducer): Hcst<tm1.1Cln>/Hcst<tm1.1Cln> PMID:19251634
- Hivep3 (human immunodeficiency virus type I enhancer binding protein 3): Hivep3<tm1Glm>/Hivep3<tm1Glm> PMID:22573816
- Id1 (inhibitor of DNA binding 1, HLH protein): Id1<tm1Zhu>/Id1<tm1Zhu> PMID:19956687
- Ifngr1 (interferon gamma receptor 1): Ifngr1<tm1Agt>/Ifngr1<tm1Agt> PMID:21308779
- Igf2 (insulin-like growth factor 2): Igf2<tm1Snha>/Igf2<+> PMID:21148188
- Il17rb (interleukin 17 receptor B): Il17rb<tm1Lex>/Il17rb<tm1Lex> PMID:20231694
- Il20ra (interleukin 20 receptor, alpha): Il20ra<tm1.1Misc>/Il20ra<tm1.1Misc> PMID:21844205
- Il6 (interleukin 6): Il6<tm1Mur>/Il6<tm1Mur> PMID:11018077
- Il6st (interleukin 6 signal transducer): Il6st<tm1Kish>/Il6st<tm1Kish> PMID:14617570
- Inpp4b (inositol polyphosphate-4-phosphatase, type II): Inpp4b<tm1.1Jva>/Inpp4b<tm1.1Jva> PMID:21982707
- Inpp5d (inositol polyphosphate-5-phosphatase D): Inpp5d<tm1Rkh>/Inpp5d<tm1Rkh> PMID:12161749
- Irs1 (insulin receptor substrate 1): Irs1<tm1Tka>/Irs1<tm1Tka> PMID:10749573
- Jdp2 (Jun dimerization protein 2): Jdp2<tm1Aki>/Jdp2<tm1Aki> PMID:23200825
- Lep (leptin): Lep<ob>/Lep<ob> PMID:10660043
- Lepr (leptin receptor): Lepr<db>/Lepr<db> PMID:10660043
- Lif (leukemia inhibitory factor): Lif<tm1Stw>/Lif<tm1Stw> PMID:18548006
- Ly6a (lymphocyte antigen 6 family member A): Ly6a<tm1Pmf>/Ly6a<tm1Pmf> PMID:12732718
- Nfkb2 (nuclear factor of kappa light polypeptide gene enhancer in B cells 2, p49/p100): Nfkb2<Lym1>/Nfkb2<Lym1> PMID:18025196
- Nlrp3 (NLR family, pyrin domain containing 3): Nlrp3<tm3.1Hhf>/Nlrp3<+> PMID:22558291
- Nos1 (nitric oxide synthase 1, neuronal): Nos1<tm1Plh>/Nos1<tm1Plh> PMID:15297441
- Nos2 (nitric oxide synthase 2, inducible): Nos2<tm1Mrl>/Nos2<tm1Mrl> PMID:15777672
- Notch2 (notch 2): Notch2<tm1.1Ecan>/Notch2<+> PMID:26627824; Notch2<tm1.1Hhtg>/Notch2<+> PMID:28856714
- Notch3 (notch 3): Notch3<em1Ecan>/Notch3<+> PMID:30042232
- Oscar (osteoclast associated receptor): Oscar<tm1Ywc>/Oscar<tm1Ywc> PMID:21841309
- Pdk4 (pyruvate dehydrogenase kinase, isoenzyme 4): Pdk4<tm1Tok>/Pdk4<tm1Tok> PMID:21803180
- Plcg2 (phospholipase C, gamma 2): Plcg2<tm1Jni>/Plcg2<tm1Jni> PMID:17053833
- Pmepa1 (prostate transmembrane protein, androgen induced 1): Pmepa1<em1Akt>/Pmepa1<em1Akt> PMID:33484199
- Ptger2 (prostaglandin E receptor 2 (subtype EP2)): Ptger2<tm1Rsz>/Ptger2<tm1Rsz> PMID:10830290
- Ptger4 (prostaglandin E receptor 4 (subtype EP4)): Ptger4<tm1Sna>/Ptger4<tm1Sna> PMID:10749873
- Ptgs2 (prostaglandin-endoperoxide synthase 2): Ptgs2<tm1Unc>/Ptgs2<tm1Unc> PMID:10727451; Ptgs2<tm1Unc>/Ptgs2<+> PMID:10727451
- Ptpre (protein tyrosine phosphatase receptor type E): Ptpre<tm1Ael>/Ptpre<tm1Ael> PMID:14528021
- Rab33b (RAB33B, member RAS oncogene family): Rab33b<em1Rmr>/Rab33b<+> PMID:37359363
- Rassf2 (Ras association (RalGDS/AF-6) domain family member 2): Rassf2<tm1Dlim>/Rassf2<tm1Dlim> PMID:22227519
- Rgs10 (regulator of G-protein signalling 10): Rgs10<tm1Ypl>/Rgs10<tm1Ypl> PMID:17626792
- Runx2 (runt related transcription factor 2): Runx2<tm1Kish>/Runx2<tm1Kish> PMID:10593408
- Selenow (selenoprotein W): Selenow<em#Hwl>/Selenow<em#Hwl> PMID:33859201
- Sh3bp2 (SH3-domain binding protein 2): Sh3bp2<tm1Bjro>/Sh3bp2<tm1Bjro> PMID:17218256; Sh3bp2<tm1Bjro>/Sh3bp2<+> PMID:17218256
- Siglec15 (sialic acid binding Ig-like lectin 15): Siglec15<tm1Yohi>/Siglec15<tm1Yohi> PMID:23238125
- Sqstm1 (sequestosome 1): Sqstm1<tm1Jmos>/Sqstm1<tm1Jmos> PMID:14960283; Sqstm1<tm1Jjw>/Sqstm1<tm1Jjw> PMID:18765443; Sqstm1<tm1.1Sral>/Sqstm1<tm1.1Sral> PMID:21515589; 2 more
- Stat1 (signal transducer and activator of transcription 1): Stat1<tm1Rds>/Stat1<tm1Rds> PMID:18209032
- Syk (spleen tyrosine kinase): Syk<tm1Tyb>/Syk<tm1Tyb> PMID:15073337
- Tlr4 (toll-like receptor 4): Tlr4<Lps-d>/Tlr4<Lps-d> PMID:18209032
- Tm4sf19 (transmembrane 4 L six family member 19): Tm4sf19<em1Sjkm>/Tm4sf19<em1Sjkm> PMID:38016540; Tm4sf19<em2Sjkm>/Tm4sf19<em2Sjkm> PMID:38016540
- Tmem178 (transmembrane protein 178): Tmem178<tm1Lex>/Tmem178<tm1Lex> PMID:26644563
- Tmem64 (transmembrane protein 64): Tmem64<Gt(SYA242)Byg>/Tmem64<Gt(SYA242)Byg> PMID:23395171
- Tnfrsf11a (tumor necrosis factor receptor superfamily, member 11a, NFKB activator): Tnfrsf11a<tm1Imx>/Tnfrsf11a<tm1Imx> PMID:10500098; Tnfrsf11a<tm1.1Sral>/Tnfrsf11a<tm1.1Sral> PMID:33724536; Tnfrsf11a<tm1.1Sral>/Tnfrsf11a<+> PMID:33724536
- Tnfrsf11b (tumor necrosis factor receptor superfamily, member 11b (osteoprotegerin)): Tnfrsf11b<tm1Khs>/Tnfrsf11b<tm1Khs> PMID:16564235
- Tnfsf14 (tumor necrosis factor (ligand) superfamily, member 14): Tnfsf14<tm1Kpf>/Tnfsf14<tm1Kpf> PMID:29178458
- Tob2 (transducer of ERBB2, 2): Tob2<tm1Tya>/Tob2<tm1Tya> PMID:18358842
- Traf6 (TNF receptor-associated factor 6): Traf6<tm1Jino>/Traf6<tm1Jino> PMID:10421844
- Tyrobp (TYRO protein tyrosine kinase binding protein): Tyrobp<tm1Lll>/Tyrobp<tm1Lll> PMID:15073337
- Vcp (valosin containing protein): Vcp<tm1Itl>/Vcp<+> PMID:20957154
- Was (Wiskott-Aldrich syndrome): Was<tm1Sbs>/Was<tm1Sbs> PMID:14726392
- Xylt1 (xylosyltransferase 1): Xylt1<npo>/Xylt1<npo> PMID:24161523
